egg activation
Drosophila melanogaster, Gene Ontology annotations

The process in which the egg becomes metabolically active, initiates protein and DNA synthesis and undergoes structural changes to its cortex and/or cytoplasm.

Identifier: GO:0007343
Parent terms: is a cell activation; part of single fertilization
Aspect: biological process
Evidence codes: IMP mutant phenotype

Genes annotated directly (11):
- cort (cortex): involved in, IMP PMID:12871909
- gnu (giant nuclei): involved in, IMP PMID:12871909
- grau (grauzone): involved in, IMP PMID:12871909
- mfr (misfire): involved in, IMP PMID:17386097
- ndl (nudel): involved in, IMP PMID:12871909
- plu (plutonium): involved in, IMP PMID:12871909
- png (pan gu): involved in, IMP PMID:12871909
- prage (prage): involved in, IMP PMID:12871909
- sra (sarah): involved in, IMP PMID:16860744
- Vm26Ab (Vitelline membrane 26Ab): involved in, IMP PMID:12871909
- wisp (wispy): involved in, IMP PMID:12871909; IMP PMID:18430932
